Set: SC-81280 (NCOA2)
Species: Homo sapiens
Database: Harmonizome dataset NURSA Protein Complexes
Set type: protein complex
Association: protein-protein complex associations by identification of protein in complex recovered using IP-MS
Measurement: protein complex by immuno-precipitation followed by mass spectrometry

Genes (392):
A2M, ACTB, ACTC1, ACTL6A, AHCY, AHSG, AIMP1, ALDOA, ALYREF, ANXA5, APOA1, APOC3, APTX, ARF1, ARHGDIA, ARHGEF2, ARID3A, ARID5A, ARL1, BACC1, BAX, BAZ1A, BYSL, C3, C4B,
CALML5, CBX3, CBX8, CCAR2, CCT3, CCT7, CCT8, CD2BP2, CDC5L, CDK12, CFL1, CHD4, CHD8, CHERP, CHLSN, CLASP1, CLASP2, CLIC1, CLINT1, CLTC, CLTCL1, CNOT9, COPZ1, CP, CPSF1,
CPSF2, CPSF6, CSNK1A1, CTNND1, CTSB, DARS1, DCD, DDB1, DDX17, DDX18, DDX19A, DDX21, DDX23, DDX3X, DDX3Y, DDX47, DDX5, DDX50, DDX52, DHX15, DHX9, DKC1, DOCK1, DOCK2, DSG1,
DSP, DUSP9, DYNLL2, EEF1A1, EEF1A2, EEF1D, EEF1G, EFTUD2, EIF2S1, EIF2S2, EIF4A2, EIF6, ELAVL1, ELF1, ELOB, ENO1, ENO3, EPRS1, EXOSC10, EXOSC6, EXOSC8, EXOSC9, FABP1, FASN, FBL,
FBLL1, FGG, FHL2, FIP1L1, FLG2, FNBP4, GAPDH, GIGYF2, GRB7, GTF3C1, GTF3C3, GTF3C4, GTF3C5, H1-1, H1-10, H1-3, H2AC8, H2BC10, H4C16, HCFC1, HDAC1, HDLBP, HNF4A, HNRNPA0, HNRNPA1,
HNRNPA2B1, HNRNPA3, HNRNPC, HNRNPF, HNRNPH2, HNRNPK, HNRNPM, HNRNPR, HNRNPU, HP, HPR, HSP90AA1, HSP90AB1, HSP90B1, HSPA1B, HSPA1L, HSPA4, HSPA5, HSPA6, HSPA8, HSPA9, HSPB1, HSPD1, HSPH1, IARS1,
IDH1, ILF2, IMP3, IMPDH2, INO80, JUP, KARS1, KHDRBS1, KLF16, LARS1, LDHA, LGALS7, LIG3, LMNA, LRRC1, LRRC15, LRRC57, LTF, LYZ, MAD1L1, MAP2K2, MAP2K7, MARS1, MATR3, MDC1,
MKI67, MLXIPL, MTA1, MTA2, MTR, MYG1, MYL12A, NACA, NAT10, NCOA2, NCOA3, NELFCD, NHP2, NIFK, NME1, NMNAT1, NOLC1, NOP2, NOP56, NOP58, NOP9, NPM1, NR2F6, NUCLEOLIN, NUMA1,
P4HB, PARK7, PARP1, PBRM1, PCBP1, PCBP2, PCMT1, PCNA, PDCD11, PDIA3, PDIA4, PDIA6, PDXDC1, PEBP1, PFN1, PHF10, PHF8, PHGDH, PKM, PKP1, PLIN3, PNO1, POF1B, POLDIP3, POLR1C,
PPFIA3, PPIA, PPIB, PPP1CC, PRDX1, PRDX2, PRDX6, PRKAR2A, PRPF31, PRPF40A, PRPF6, PRPF8, PSMA3, PSMB3, PSMB6, PSMD2, PSMD4, PSME1, PTBP1, PUF60, QARS, QKI, RAB11A, RAB1A, RAB1B,
RAB2A, RAB5A, RAB5C, RAB6A, RACGAP1, RALY, RALYL, RARS1, RAVER1, RBBP4, RBM10, RBM14, RBM15, RBM17, RBM25, RBM39, RBMXL1, RFC1, RFC2, RFC3, RFC4, RFC5, RIF1, RING1, RPL10,
RPL10A, RPL11, RPL12, RPL13, RPL14, RPL15, RPL17P39, RPL18, RPL19, RPL21, RPL23A, RPL26L1, RPL27, RPL28, RPL3, RPL4, RPL5, RPL6, RPL7, RPL7A, RPL8, RPLP0, RPLP2, RPRD2, RPS13,
RPS14, RPS15A, RPS18, RPS2, RPS25, RPS27A, RPS3, RPS4Y1, RPS6, RPS7, RPS8, RPS9, RRBP1, RUVBL1, RUVBL2, S100A7, S100A8, S100A9, SAR1A, SAR1B, SCAF8, SCRIB, SCYL2, SEPTIN9, SERPINA1,
SERPINB13, SERPINB5, SF3B3, SFPQ, SH3BGRL3, SKP1, SMARCA1, SMARCA4, SMARCB1, SMARCC1, SMARCE1, SNRNP200, SNRPA1, SNRPN, SORBS3, SPATS2L, SPTAN1, SPTBN1, SRP14, SRP68, SRRM2, SSRP1, STAU1, SUB1, SUPT16H,
SUPT6H, SYMPK, TAF9, TARDBP, TCP1, TF, TMPO, TOP1, TOP1MT, TOP2A, TOP2B, TOR1B, TPI1, TRIM71, TRIP12, TTR, TUBA1B, TUBA3E, TUBAL3, TUBB, TUBB3, TUBB4B, TUBB6, TXN, TXNDC5,
U2AF1, U2SURP, UBTF, UGDH, URB2, VCP, WAPL, WDR33, WDR5, XRCC1, XRCC6, YLPM1, YWHAE, YWHAZ, ZCCHC10, ZMYND8, ZSCAN21
